Organism: Bos taurus
Source: Gene Ontology annotations
Aspect: molecular function
Evidence codes: IBA biological aspect of ancestor; IEA electronic annotation

Genes annotated directly (1):
- TEX261 (testis expressed 261): enables, IEA; IBA

GO term: COPII receptor activity
Binding specifically to a substance (cargo) to deliver it to a COPII transport vesicle. Cargo receptors span a membrane (either the plasma membrane or a vesicle membrane), binding simultaneously to cargo molecules and coat adaptors, to efficiently recruit soluble proteins to nascent vesicles.
Identifier: GO:0097020
Parent terms: is a cargo receptor activity
